# establishment of protein localization to mitochondrion (GO:0072655)

Organism: Caenorhabditis elegans
Source: WormEnrichr library Coexpression Predicted GO Biological Process 2018
Set type: genes predicted for the term from their co-expression with genes already linked to it

Genes (200):
ech-7, atp-5, tufm-1, hrg-4, asg-1, psme-3, rpl-29, C47G2.3, pas-7, djr-1.1, daf-41, mrpl-41, mrps-21, lmtr-2, mxl-1, nduv-2, ubc-14, spe-17, mrpl-47, rpl-34, T27E9.2, sucl-2, nduf-6, prdx-6, tomm-40,
mrps-7, taf-13, cuc-1, cyn-3, C11D2.7, daf-31, F53A3.7, rrp-1, mev-1, trx-4, C14B9.10, asg-2, pas-1, let-754, F37F2.2, rpl-35, romo-1, set-29, phb-1, pbs-3, har-1, ubh-3, F29A7.6, mcat-1, rpl-31,
mppb-1, immp-2, ubc-13, arx-7, atad-3, mrpl-10, mrps-18A, rps-15, T02H6.11, clpp-1, pas-2, pbs-4, rpl-36, tomm-20, F35H10.5, F45G2.8, mrpl-58, arx-5, eif-6, C32E8.9, ndua-7, gsto-1, gtf-2H4, tin-10, tufm-2,
sdhd-1, mtrf-1L, ddl-3, Y53G8AR.8, clk-1, F25G6.8, vps-2, ddp-1, rpl-14, ran-4, ubq-2, ndab-1, mrpl-20, F45H10.2, lsm-6, tsfm-1, mrps-17, popl-4, C34C12.8, dpm-1, F09E5.3, F40A3.3, sec-61.B, W04C9.2, ndx-4,
rps-27A, tomm-7, rps-9, manf-1, znf-593, mrps-24, mrpl-55, ciao-1, fitm-2, C11D2.4, rps-23, F52C12.2, mrps-16, wah-1, bckd-1A, timm-17B.1, rpc-25, nol-16, rps-19, natb-1, mai-2, coq-5, mtss-1, mrps-15, emg-1,
mrpl-11, ife-1, Y47D3A.21, cox-7C, F53E10.6, acl-3, ndus-8, cup-2, rplp-1, rpl-26, rpl-38, R12E2.13, cox-15, cpr-8, agt-1, trpp-5, nduf-7, hut-1, ech-5, tac-1, cox-17, rps-16, dnj-10, mrpl-2, popl-5,
his-74, sod-2, bckd-1B, phb-2, mrps-11, pas-6, F44E2.6, mrpl-39, mppa-1, mrpl-23, rnf-5, Y39B6A.34, dnj-9, coq-3, lpd-8, tin-44, mrpl-16, C01G10.7, mrps-18B, umps-1, rpl-22, tut-1, eif-3.K, F56B3.11, tin-13,
mrpl-13, aat-6, eif-3.F, mrps-2, C43E11.9, mrps-9, snr-5, mrpl-51, ndub-3, ndab-2, dnj-21, rab-6.1, T13F2.2, cri-3, Y22D7AL.10, pgk-1, etfa-1, F45G2.9, Y116A8C.30, rpc-11, mrpl-24, nud-1, tin-9.1, npp-20, mrps-12
